chromosome
Homo sapiens, Harmonizome dataset COMPARTMENTS Curated Protein Localization Evidence Scores

A structure composed of a very long molecule of DNA and associated proteins (e.g. histones) that carries hereditary information. (Gene Ontology, GO_0005694)

Set type: cellular component
Association: protein-cellular component associations by integrating evidence from manual literature curation
Measurement: association by literature curation

Genes (745):
PPP1R7 SMC1B H1-9P MAD1L1 SGO1 SGO2 ZWILCH KAT5 H4C16 ATF2 BUB1B HASPIN KNSTRN PMF1 UBE2A SMC1A PCGF2 PLK1 ITGB3BP DAXX UBE2B H2BC18 H2BC21 RNF8 ACTR8
ACTR5 PELP1 SINHCAF RUVBL1 RUVBL2 KIF2C YY1 BIRC5 H2BC5 PSIP1 RBMX MRE11 SIRT1 SIRT7 SIRT6 STAG3 SWI5 HMGA1 APTX CDKN2B SPIDR MCM2 EP400 H3C15 H3C14
H3C13 H2BC6 H2BC7 H2BC8 H2BC1 H2BC3 H2BC4 H2BC13 H2BC14 H2BC15 H2BC17 H2BC9 H2BC10 H2BC11 H2BC12 APLF PAFAH1B1 HMGB1 MCRS1 SLX1A ERCC6L MIS12 PPP1R12A IL33 SS18L1
UCHL5 POLE PSEN2 PSEN1 LOXL2 STAG2 HMGB2 SKIC3 POT1 NUF2 H2AC25 RAD1 ZC3H8 H3-4 NCAPH NCAPG SIRT2 BCAS3 RFC3 RCC1 RCC2 NUP133 PARPBP STAG1 STN1
CENPF CENPE CENPW CENPV CENPU CENPT DCLRE1B SPAG5 RAD51 RAD50 INTS7 HMG20B VCP TERF2 CENPH CENPI CENPK HMGA2 CLASP2 CLASP1 XPO1 NFRKB SMC4 POLE2 TPR
KMT5A POLE4 NUMA1 CENPO CENPN CENPM TERF1 SLF2 CDKN2A POLD3 ORC6 ORC4 ORC5 ORC2 ORC3 ORC1 CHEK1 PPP1CC PBRM1 DDX11 H2AC21 H2AC20 MIS18BP1 TOPBP1 DDX11L8
SIN3A RNF40 ING2 ING3 ICE2 ICE1 CDK4 SETDB1 CENPC CENPB CENPA SPRTN PPP2R1A ESR1 TOX4 NCAPD2 NDC80 SKIC8 TONSL BLM NUP37 NSMCE4A ESCO2 H2AB3 H2AB2
PDS5A PDS5B RAD18 PHF12 RRS1 PES1 FOXC1 ACTL6A NCAPD3 SMC3 SMC2 SMC5 SMC6 SPC25 SPC24 RHNO1 CCND2 TEP1 CLOCK KAT6B L3MBTL1 HJURP USP3 RNF169 H2AC6
H2AC4 H4C15 H4C14 SMARCAL1 H1-10 H1-0 FIGNL1 CHAMP1 ZNF207 ELL WDR82 TERF2IP POLA1 H2AC1 H2AC11 H2AC7 RNF168 TERT TNKS SUV39H1 SUV39H2 THAP7 MTBP H2AC17 H2AC16
H2AC13 H2AC12 H2AC15 H2AC14 H2AC8 CCNB1IP1 PARP3 PPP2R5A PPP2R5C H2AB1 CENPS TFPT FAAP20 LRWD1 MBD5 MBD1 MBD3 INO80E INO80B INO80C CLIP1 SLX4 DNMT3A ZRANB3 DTL
H2BW2 RBBP6 MMS22L SMARCAD1 STRA13 HLCS H2AC18 H2AC19 NTRK1 MECP2 SYCP2 NSMCE1 NSMCE2 SMARCA5 H4C8 RFC2 SALL1 ZMIZ2 MEN1 TADA2A CNOT12 UHRF1 DSCC1 KNL1 DSN1
H1-6 H1-3 H1-4 H4C13 AHCTF1 H1-2 TNP2 H1-5 TNP1 PRM1 H1-1 PRM2 CCAR2 RAD51D RAD51C RAD51B SPDL1 BRD4 SEH1L DYNC1LI1 H3-5 H3-3B H3-3A CSNK1A1 KLHDC3
MACROH2A2 BRD8 APC RBMXL1 TP53BP1 PINX1 DAPK3 FLNA HDAC2 MPHOSPH10 SSRP1 POLE3 NSL1 EHMT1 RPA4 CDCA2 RNF20 DCTN2 RRP8 INO80 DYNLT3 NDE1 CTC1 ANP32E CTCF
SFR1 DCTN1 NBN MAD2L1P1 CDCA8 NOAZFP FAM111A EED UVSSA MAD2L1 DYNLL1 WAPL KNTC1 MORF4 BUB1 BUB3 PHF1 ERCC4 H4C3 H4C2 RIF1 H4C1 H4C6 H4C5 H4C4
H4C12 H4C11 ERCC1 CBX1 CBX3 POGZ ATRX CHMP1A CHRAC1 RFC5 RFC4 RFC1 CBX8 CBX7 NSMCE3 H4C9 PCNA TRRAP H3C8 MPHOSPH8 SYCE1 NUP43 ZMYND11 H3C6 NUP85
H3C12 LIG4 ESCO1 H3C10 H3C11 H2AZ1 H3C7 SKA2 H2BC26 FBXO11 NDEL1 NEK2 DYNC1I1 AURKB DFFB AURKC SKA1 SKA3 INCENP H3C2 H3C3 H3C1 MACROH2A1 XRCC5 RPA1
ZW10 MAU2 DFFA NUP107 OIP5 KIF4A RAD21 ZWINT TMPO RPA2 RPA3 H3C4 NIFK H2AX XRCC2 NPM2 XRCC3 CCNB1 JUND AFF4 FKBP6 JUNB HNRNPK EXOSC4 ARID1A
ARRB1 SUDS3 PPP1R10 HNRNPC HORMAD1 PIF1 MUC1 HAND2 HORMAD2 EXOSC3 BAZ2A NR1D1 SOX18 CBX5 SUGT1 EXOSC5 LDB1 SMARCD2 POLG2 SMARCD3 TCF7L2 TINF2 PURA ZBTB18 PARK7
ATR IPO4 HELLS DPF2 WBP2 MAF PURB IRF1 MBD2 FOXD3 ACTB TEX14 RBBP4 TBP PHOX2A MBD6 PHOX2B JUN HAT1 SMARCA2 NPM1 CHAF1A CTR9 CHAF1B DMC1
ASF1B ASF1A NASP MDC1 CDCA5 GATAD2B NR1H4 SMARCA4 NR1H3 STAT1 UPF1 RAD21L1 P3H4 ZBED1 ANKRD2 TP63 MYCN SPI1 EXOSC10 SYCE3 KIF22 BRCA1 SMAD2 SFPQ SMAD3
RFX3 KDM4C TIPIN RGS12 NUFIP1 MTA2 GABPA TP53 HDAC1 PADI2 HMGN1 HDAC8 MAGED1 XRCC6 ZSCAN4 KASH5 KIFAP3 CSNK2A1 TBXT H1-7 FOXH1 RXRA HIC1 CREB1 MCM3
GATA3 UBE2I HIRA REPIN1 CHD4 CHD5 ASXL1 SMAD4 TUBG1 EZH2 SNAI2 TIMELESS NOL6 CREBBP NCOA1 KLF4 KLF1 RARA PTGES3 SMARCE1 AR PML PINK1 KDM1A LRPPRC
SMARCC1 SMARCC2 NACC2 TAL1 NSMF ACD RB1 TERB1 SMARCB1 NCOR1 UHRF2 SUMO3 KMT5C MCM7 HTRA2 TCF3 NEDD4 TTN TCF12 PAX6 NFATC1 SETDB2 RUNX3 DLX5 NEXMIF
RUNX2 PRDM7 PLCB1 PPP2CB TELO2 TNKS2 SCRT2 MSH3 MSH2 NSD2 HMGB3 POLR1G TOP1 MSH5 MSH6 NEIL1 SPATA22 CENPP DCTN5 POLD1 EHMT2 DCTN6 DCTN3 PPP2CA BOD1
MIS18A REV3L ZFR MEF2A SYCP3 H4C7 SETMAR NSD1 NSFL1C NSD3 LIG1 GTPBP10 POLA2 LIG3 SETD2 PRM3 NUDCD2 KIF2B MYOD1 CITED2 DHX36 CENPQ IRAG2 SYCE2 H2AZ2
CENPL H2AJ MIXL1 SUPT16H SETD7 SETD1B SEPTIN7 SEPTIN6 MEIOB NCAPH2 BANF1 SETD1A MLH3 MSH4 ASH1L PRDM9 H2BW1 SMG6 NGDN MLH1 TP73 RBM19 RANGAP1 BAHD1 SEPTIN2
NUSAP1 PHC2 ASXL2 SHPRH PHC1 PUS1 REC8 PBX4 SUN2 DMRTC2 KMT5B SIN3B MAEL IKZF1 STAT6 KAT6A BAZ1A RAD9A PRP4K HUS1 WDHD1 MED1 PRDX1 TRIM28 RAD9B
UBR2 SATB1 KAT2B SETD3 TRIM24 HSPA2 SRF TOP2A CAPN2 ADD3 RRP1B TEX11 BAZ1B SNW1 NFE2L2 CDK2 RNF212 CDX2 TOP3A SNORA29 HUS1B CBX6 CBX2 SMCHD1 SUZ12
H1-8 SMARCA1 KDM2A TTC21B DNMT3L MBD4 TEX12 DNMT3B TOP1MT IRF4 SYCP1 AKAP8 RAN MYBL2 SCMH1 ZFP57 DMAP1 KAT8 POLR3GL RING1 HMGN2 HMGN3 HMGN4 HMGN5 CEBPB
RARG ZBTB32 ALKBH1 RNF2 MKI67 SYCE1L SALL4 HP1BP3 FANCD2 POLR3G POLR3D DNMT1 SPO11 POLD2 ID2 RCOR2 EME1 CALCOCO1 THRB POU4F1
